assembly of large subunit precursor of preribosome
Mus musculus, Gene Ontology annotations

The aggregation, arrangement and bonding together of a set of components to form the large subunit precursor of the preribosome.

Identifier: GO:1902626
Synonyms: preribosome, large subunit precursor formation
Parent terms: is a protein-RNA complex assembly; part of ribosomal large subunit assembly
Aspect: biological process
Evidence codes: IBA biological aspect of ancestor

Genes annotated directly (1):
- Eif6 (eukaryotic translation initiation factor 6): involved in, IBA
